GO term: N(1)-acetylpolyamine oxidase activity
Species: Xenopus laevis
Database: Gene Ontology annotations
Description: Catalysis of the reaction: N(1)-acetylspermine + O2 + H2O = 3-acetamidopropanal + spermidine + H2O2. Also converts N(1)-acetylspermidine to putrescine, and N(1),N(12)-diacetylspermine to N(1)-acetylspermidine.
Identifier: GO:0052903
Parent terms: is a polyamine oxidase activity
Aspect: molecular function
Evidence codes: IEA electronic annotation

Genes annotated directly (2):
- smox.S (spermine oxidase S homeolog): enables, IEA
- smox.L (spermine oxidase L homeolog): enables, IEA
